# Acute malaria

Organism: Homo sapiens
Source: DisGeNET, all sources
Class: Disease or Syndrome

Score below 0.1, mostly text-mined (7):
TLR9 FCGR3A MIF MYD88 NOS2 CCL2 ADAM17

UMLS: C2930826
